Disease: nonphotosensitive trichothiodystrophy 4
Species: Rattus norvegicus
Database: Rat Genome Database disease ontology annotations
Description: A nonphotosensitive trichothiodystrophy that is characterized by brittle hair, short stature, decreased fertility and cognitive impairment without photosensitivity has material basis in mutations in the TTDN1 gene.
Identifier: DOID:0050528
Synonyms: MPLKIP-RELATED DISORDERS; nonphotosensitive trichothiodystrophy 1; Pollitt syndrome; trichorrhexis nodosa syndrome; trichothiodystrophy-neurocutaneous syndrome; trichothiodystrophy-neurotrichocutaneous syndrome of Pollitt
Parent terms: is a autosomal recessive disease; is a nonphotosensitive trichothiodystrophy
Evidence codes: ISO sequence orthology

Genes annotated directly (1):
- Mplkip (M-phase specific PLK1 interacting protein): ISO from OMIM; ISO from ClinVar PMID:15645389
